Organism: Mus musculus
Source: miEAA, miRTarBase mature

microRNAs (2):
mmu-miR-26a-5p mmu-miR-340-5p

microRNA set: Usp25
